# autosomal dominant intellectual developmental disorder 67

Organism: Caenorhabditis elegans
Source: Alliance of Genome Resources disease annotations
Evidence codes: IEA electronic annotation

An autosomal dominant intellectual developmental disorder characterized by global developmental delay with variably impaired intellectual development apparent from infancy or early childhood that has material basis in heterozygous mutation in the GRIA1 gene on chromosome 5q33.

Associated genes (3):
- glr-1 (Glutamate receptor 1): implicated via orthology, IEA based on GRIA1 (Hsa)
- glr-2 (Glutamate receptor 2): implicated via orthology, IEA based on GRIA1 (Hsa)
- glr-3 (Glutamate receptor ionotropic, kainate glr-3): implicated via orthology, IEA based on GRIA1 (Hsa)

Identifier: DOID:0061040
Synonyms: autosomal dominant mental retardation 67; MRD67
Parent terms: is a autosomal dominant intellectual developmental disorder
